# TG(22:1(13Z)/22:1(13Z)/22:1(13Z))

Organism: Homo sapiens
Source: Harmonizome dataset HMDB Metabolites of Enzymes
Set type: metabolite
Association: protein-metabolite associations by manual literature curation
Measurement: association by literature curation

Genes (34):
MGLL, CEL, MOGAT2, MOGAT1, CPT1B, APOC3, PNPLA4, APOE, DGAT2, SLC27A1, APOA1, APOB, CD36, LPL, PNLIP, P4HB, PLB1, DGAT1, CETP, CES1, MOGAT3, CPT2, PNLIPRP2, MTTP, LIPA,
LIPE, LIPC, APOA4, LIPF, CPT1A, PNLIPRP1, PNPLA3, APOA5, LIPG

Link: http://www.hmdb.ca/metabolites/HMDB51629
